Organism: Homo sapiens
Source: miEAA, GO Annotations indirect mature

microRNAs (39):
- hsa-miR-1269b
- hsa-miR-4256
- hsa-miR-665
- hsa-miR-4726-3p
- hsa-miR-130b-5p
- hsa-miR-3120-5p
- hsa-miR-4786-3p
- hsa-miR-29a-5p
- hsa-miR-324-5p
- hsa-miR-3920
- hsa-miR-610
- hsa-miR-4750-3p
- hsa-miR-4768-5p
- hsa-miR-1269a
- hsa-miR-7977
- hsa-miR-151a-5p
- hsa-miR-4731-5p
- hsa-miR-124-3p
- hsa-miR-6833-3p
- hsa-miR-505-5p
- hsa-miR-338-3p
- hsa-miR-4740-5p
- hsa-miR-335-3p
- hsa-miR-4515
- hsa-miR-26b-5p
- hsa-miR-513a-3p
- hsa-miR-1288-3p
- hsa-miR-1295b-3p
- hsa-miR-449b-3p
- hsa-miR-619-5p
- hsa-miR-151b
- hsa-miR-6506-5p
- hsa-miR-4753-3p
- hsa-miR-6760-3p
- hsa-miR-335-5p
- hsa-miR-5589-5p
- hsa-miR-5089-5p
- hsa-miR-192-5p
- hsa-miR-148b-3p

microRNA set: positive regulation of inositol trisphosphate biosynthetic process (GO:0032962)
